Gene list: PMC7500244-Table 5.xlsx-MSC 27-Gene Symbol MSC
Species: Homo sapiens
Database: Enrichr library Rummagene transcription factors
Study: PMC7500244
Set type: gene sets mined from supplementary tables of open-access papers
Resource: https://rummagene.com/

Genes (27):
CHST1 KIF21A TM4SF1 FGFR2 DLX2 GPM6B SLC24A3 PPM1H NKAIN2 PDK4 ANK3 PTGER4 RUNX3 LMO7 ANGPTL4 SORBS2 NRP2 PDZD2 EPHA2 SYNM DOCK4 SATB2 DUSP6 ANGPT1 DLX1
SLC5A3 TNFAIP3
